# PURG

Organism: Homo sapiens
Source: miEAA, NPInter mature

microRNAs (64):
- hsa-miR-4270
- hsa-miR-30b-3p
- hsa-miR-1321
- hsa-miR-3065-3p
- hsa-miR-28-3p
- hsa-miR-4304
- hsa-miR-3154
- hsa-miR-205-3p
- hsa-miR-338-3p
- hsa-miR-410-3p
- hsa-miR-664a-3p
- hsa-miR-30a-3p
- hsa-miR-26a-2-3p
- hsa-miR-154-3p
- hsa-miR-382-3p
- hsa-miR-3125
- hsa-miR-767-3p
- hsa-miR-590-3p
- hsa-miR-26b-3p
- hsa-miR-579-3p
- hsa-miR-877-3p
- hsa-miR-29b-2-5p
- hsa-miR-302a-3p
- hsa-miR-103a-2-5p
- hsa-miR-3162-5p
- hsa-miR-492
- hsa-miR-4257
- hsa-miR-593-3p
- hsa-miR-4310
- hsa-miR-30c-2-3p
- hsa-miR-1258
- hsa-miR-30d-3p
- hsa-miR-138-1-3p
- hsa-miR-29c-3p
- hsa-miR-3153
- hsa-miR-217-5p
- hsa-miR-215-5p
- hsa-miR-192-3p
- hsa-miR-498-5p
- hsa-miR-3121-3p
- hsa-miR-30e-3p
- hsa-miR-100-3p
- hsa-miR-765
- hsa-miR-138-2-3p
- hsa-miR-583
- hsa-miR-3202
- hsa-miR-708-3p
- hsa-miR-3179
- hsa-miR-1296-5p
- hsa-miR-3139
- hsa-miR-107
- hsa-miR-651-5p
- hsa-miR-140-3p
- hsa-miR-101-3p
- hsa-miR-340-3p
- hsa-miR-30c-1-3p
- hsa-miR-1252-5p
- hsa-miR-3117-3p
- hsa-miR-197-3p
- hsa-miR-335-3p
- hsa-miR-4291
- hsa-miR-143-3p
- hsa-miR-29a-3p
- hsa-miR-561-3p
